Relations of Homo sapiens DERL3 in MSigDB transcription factor motif sets, through Pathway Commons

DERL3 has its expression controlled by AR; ARNT; GCM1; HIF1A; MAX; MYB; MYC; MYCN; REPIN1; SP1; SPI1.